fibroblast growth factor receptor activity
Drosophila melanogaster, Gene Ontology annotations

Combining with a fibroblast growth factor receptor ligand and transmitting the signal across the plasma membrane to initiate a change in cell activity.

Identifier: GO:0005007
Synonyms: FGF receptor activity; FGF-activated receptor activity; FGFR; fibroblast growth factor-activated receptor activity
Parent terms: is a transmembrane receptor protein tyrosine kinase activity
Aspect: molecular function
Evidence codes: IDA direct assay; IEA electronic annotation; IGI genetic interaction; IMP mutant phenotype; TAS traceable author statement

Genes annotated directly (2):
- btl (breathless): enables, IDA (has input stumps; part of fibroblast growth factor receptor signaling pathway) PMID:15082772; IDA (has input bnl; part of fibroblast growth factor receptor signaling pathway; part of branching involved in open tracheal system development) PMID:30328809; IMP PMID:8918892; IGI with bnl (has input bnl; part of fibroblast growth factor receptor signaling pathway; part of branching involved in open tracheal system development) PMID:8978613; 1 more
- htl (heartless): enables, TAS PMID:15475116; IEA
